Organism: Macaca mulatta
Source: Gene Ontology annotations
Aspect: biological process
Evidence codes: IEA electronic annotation

Genes annotated directly: involved in, IEA (11):
- LIF (LIF interleukin 6 family cytokine)
- FERMT1 (FERM domain containing kindlin 1)
- CCL21 (C-C motif chemokine ligand 21)
- CIB1 (calcium and integrin binding 1)
- ADAM9 (ADAM metallopeptidase domain 9)
- RET (ret proto-oncogene)
- SYK (spleen associated tyrosine kinase)
- FOXC2 (forkhead box C2)
- RAC3 (Rac family small GTPase 3)
- NCKAP1L (NCK associated protein 1 like)
- TGFB2 (transforming growth factor beta 2)

Further genes annotated to more specific terms (6):
CCL5, CD3E, CXCL13, PIEZO1, PODXL, SKAP1

GO term: positive regulation of cell adhesion mediated by integrin
Any process that activates or increases the frequency, rate, or extent of cell adhesion mediated by integrin.
Identifier: GO:0033630
Synonyms: positive regulation of cell adhesion mediated by integrin complex
Parent terms: is a regulation of cell adhesion mediated by integrin; is a positive regulation of cell adhesion
Regulates: positively regulates cell adhesion mediated by integrin
Child terms with annotated genes: positive regulation of cell-cell adhesion mediated by integrin (6)
